Organism: Mus musculus
Source: Enrichr library Allen Brain Atlas
Set type: genes expressed above or below the brain average in a brain structure
Resource: http://www.brain-map.org/

Up-regulated or higher (431):
Cd9, Frmpd2, Got1l1, C1qtnf3, Gad1, Htr1a, Clu, Lrrc36, C12ORF66, Myh9, Nkain4, Htr2b, Stag2, Mlf1, Gpx2, Gabrg3, Tsku, Man1a, Syt10, Tfe3, Rarres2, Avpr1a, Chst2, Hunk, Rnft1,
Ccdc157, Rerg, 4933427D14Rik, Nxn, Or52h1, Lats2, Crhr2, Ribc2, Glra2, Mrps11, Qpctl, Prlr, Parp4, Chst10, Cpne4, Lrrk2, Vim, C21ORF62, Ccdc180, Adam12, Dnali1, P2rx1, Kctd6, Ttc21a, Rnase4,
Col15a1, Chpt1, Aqp1, Pitpnm3, Tcf12, Arhgef40, Cab39l, Cnmd, ZNF595, F5, Tspan15, Dock7, Dynlt4, Ascc3, Tap2, Ak7, Ndp, Npb, TMEM110-MUSTN1, Ccdc78, Nmrk2, Eomes, Lrp10, Rgs20, Ubxn10,
Phactr2, Pbxip1, Pla2g7, Tmem212, Necab2, Ripor2, Ano1, Cldn2, Ppp1r42, Tpo, Nmral1, Insrr, Kcnk15, Pcsk2, Shisa6, Galr1, Cavin4, Cxcl5, Eml3, Frmpd4, Hacd4, Kirrel3, Fbxl13, Tpd52l1, F13a1,
Efs, Pdlim4, Acacb, Chrna9, Insl6, Tekt3, Lrrc23, Ttll8, Nhs, Rabif, Tgfb2, Zfp507, Il10ra, Ntf3, Nek11, Uhrf2, Hmmr, Odf1, Galnt2, Dgkg, Emx2, Slc2a1, Clec4d, Csrnp3, Glt6d1,
Igfbp2, Dock10, Pnma5, Saxo4, Rrm2, Dynlrb2, Mfrp, S1pr1, Crb1, Eci1, Met, Dnaaf4, Foxj1, Carf, Fhl1, Tmem89, ADH1C, Myo5b, Col9a1, Grid2ip, Pyy, Cxcr4, Fam3b, Acadsb, ZNF205,
Dapk1, Cacna2d2, Txnip, Magel2, Wfdc2, Uts2, Tm4sf1, Galnt13, C1ORF192, Nkd1, Taar9, Usp18, Gpr153, Fgfbp1, Ctsc, Kl, Id4, Agbl2, Mapk15, Odad1, Tspan4, Slc8a1, Dbn1, Ddr1, Ptn,
Slc32a1, Gabrg1, Sntn, Morc1, Kcnj13, Mzf1, Cnn2, Myo7a, Epha3, Krt18, Ctps1, Mrtfa, Ebf3, Scarf1, Ccr10, Nsun7, Slc24a5, Musk, Postn, Reg4, Arpc5, Gnal, Il18rap, Gja1, Cib1,
Raver1, Adamts8, Taf4b, Zdhhc7, Ano2, Aadacl4, Nrp2, Adhfe1, Xkr9, Ric8b, Acaa2, Dlx1, Ssbp4, Slc10a2, Ephx2, Ddx50, Fut7, Ttc12, Sostdc1, Cemip2, Aldh4a1, C8ORF76, Serinc5, Sp8, Rspo1,
Pus10, Sema5a, Gbx1, Nxph2, Ptpdc1, Fads2, Rhpn1, Ttr, Map3k1, Enkur, Arhgap39, Lpar6, Iqcg, Cyth2, Limd1, Chn2, Mki67, Mylk, Spag16, Eeig1, Eno4, Pld5, Kcnip2, Apold1, Clic4,
Steap1, Pltp, Lsm10, Dok2, C2ORF72, Trpm3, Or4k5, Unc5cl, Trem2, Adra2b, MGC50722, Mgmt, Grk5, Ankfn1, Grin2d, Xpr1, Traf3ip2, Frem2, Rdh5, Opalin, Hydin, Cd93, Palmd, Ccnd2, Wfdc9,
Pgls, Efna4, Trpv4, Lpar1, Reg3a, CLEC18B, Trpc4, Fam53c, Ralyl, Edn1, Hey1, Myo10, Ryr3, Chd1, Cfap100, Kcnmb1, Folr1, Syt14, Gpr88, Zic1, Zfp521, Xpo1, Cacng5, Idh2, Cxcl12,
Cfap65, Nab1, Vpreb3, Dlx6, Cdh11, Col23a1, Cdhr4, Tnfsf15, Plekhb1, Thbs4, Igdcc3, Ankrd17, Adra2a, Fam149a, Mnx1, Synpo2l, Lratd1, Cyb5rl, C9ORF135, Slc35f1, Pla2g4f, Elfn1, Naaa, Ptpn11, Cd63,
Nlrc5, Cuzd1, Grtp1, Vwde, Tekt1, Tg, Krtdap, Synj2bp, Thbs2, Odad4, Pde9a, Btg1, Rbm3, Cldn1, Gdpd2, Hc, Ing2, Etfa, Tprkb, Ezr, Chst7, Prkcd, Lrrc46, Sox2, Gnai3,
Itgb2, Kctd12, Arhgap25, Cacna1g, C1ORF115, Fzd7, Cdh26, Cdkl4, Snx24, Ascl1, Fzd4, Hnrnph3, Gstm2, Sulf2, Abca9, Gm2a, Egr4, Tspan33, Col8a2, Prkg2, Kif6, Drc11, Rab33b, Adcy5, Mycbpap,
Srebf1, Glp1r, C2ORF40, Snx5, Ssh1, Serpini2, Syt6, Tmem131l, Smurf2, Alpl, Pnp, Cd164l2, Gbx2, C1ORF189, Gjd4, Hexd, Endog, Jam3, Ace, Vwa3a, Tm4sf20, Mak, Cxcl14, Oprm1, Trhde,
Bahcc1, Kcng3, Whrn, Calml4, Slc22a2, Rbp1, Srd5a2, Zic2, Nxph1, Capsl, Fam151b, Mfap3, Cacng8, Zic5, Kif9, Pde3a, Fads1, Lama3, Necab1, Col8a1, Adgre5, C20ORF96, Mc3r, Matn2, Col9a3,
Spata18, Rgs2, Plce1, Syt7, Lzts1, Pgap1

Down-regulated or lower (505):
Slco5a1, Kbtbd3, Npas1, Dnajc25, Tas2r139, Sirt5, Rigi, Fshb, Txnl4b, Hmx3, Crlf1, Coq5, Hspb3, Decr2, UQCRHL, Svip, Slx4, Ubash3b, Ror2, Gdf7, C1ORF100, Syt15, Pef1, Bach1, Uts2r,
Tmem14c, Tsc22d4, Camta1, Ddt, Lefty1, Slc24a2, Mapk9, Lgals4, Zfp354c, Pdzk1, Erbb2, Colec11, Cndp2, Slc38a9, Bpifb1, Noazfp, Anks6, Parp16, Sec11c, Vsig1, C9ORF16, Ptpn22, Atp4a, Blnk, Def6,
Fbxo2, Grb7, Mrpl20, Nkain1, Cpn2, Clcn6, Epha2, Sec31a, Ube3b, Depdc5, Rpl35a, Tfb1m, Atpaf2, Asb13, Dennd4b, Fbxo30, Pycr1, Dync1i1, Rbm38, Rgs19, Heyl, Rfx7, Scrn2, Rara, Agap1,
Slc35h1, Lrrc49, Adpgk, Hsd17b1, Denr, Fut1, Pmm1, Spp2, Prmt7, Wnt1, Rap1gap2, Gtf2f2, Lrp3, Gls2, Tmed5, Usp49, Inca1, Hax1, Slc9a6, Smcr8, Jrk, Stx8, Sap30l, Yrdc, Nkiras1,
Txnl4a, Kif7, Nkpd1, Samd4, Ndufa8, Tnfrsf12a, Mafg, Slc26a6, Obscn, Cntnap4, Stx1b, Chrna7, Snph, Mapk3, Nop53, Pole3, Mtf2, Dok5, Mad2l1, Gpr174, Ndufs6, Rbm8a, Col19a1, Washc4, Nck1,
Cacna1c, Rtn2, Gng3, Csrnp1, Tbl3, Abhd11, Zfp512, Abcc10, C19ORF53, Plcxd2, Gatad1, Dhcr7, Tmem134, Acsl6, Cops8, Dffa, Mrps22, Clasp1, Rab30, Glrx, Iars2, Tmie, Cdkn2b, Sgcz, Syn3,
Pi15, Ccdc117, Ttc4, Gpaa1, Fam199x, TP63, Tnnt3, Fzd9, Rph3al, Apc2, C9ORF156, Ankib1, Tmem128, Ank1, C16ORF92, Pcdhb16, Cdk2ap1, Wars2, Kcnrg, Shkbp1, Pofut1, Kcnn1, Phtf2, Slc39a9, Lgr5,
C19ORF40, Adgrg2, Sec23a, Vdr, Fdxacb1, Slc38a7, Psmd10, Ccdc8, Ubac1, Zbtb24, Rnd1, Hoxa9, Ppp2r5e, Trpc5, Atp8b3, Sycn, Rpe65, Sh2d3c, Acp3, Nudt9, Olfml2b, Lig1, Tex12, Crybb1, Snap23,
Sgpp2, Vamp1, C17ORF59, C1ORF233, CXORF21, Ppip5k2, Sfmbt2, Golt1b, Slc6a8, Slc25a33, Irf9, Abcb9, Mrpl1, Ap4e1, Ccdc127, Gtf2b, Fam168b, Tnk2, Mucl3, Slc7a6os, Lrrc24, Nol8, Pnpo, Klb, Zfyve9,
Eef1e1, Septin9, Sclt1, Sdr39u1, Cdk5, Rnf112, Stc1, Hnrnph2, Ankrd49, Spire2, Slc38a5, Scrib, Slc36a4, Ecsit, Crh, Snap91, Alg8, Pctp, Dclk1, Lysmd2, Acsm3, KIAA0586, Tmem147, Pgap4, Hgsnat,
Arsa, Arhgdig, Lypd6b, Aimp1, Myo1c, Csrp3, Rabgef1, Numa1, Ppp3r2, Fnip2, Szt2, Scgb1a1, Nutf2, Atmin, Mapk6, Scrg1, Reep1, Crebl2, Tipin, Slc12a3, Anapc11, Glrx5, Arl4c, KIAA0895, Krt4,
Rufy4, Mkrn2, Rab9b, Terf2ip, Irgq, Niban1, Mfsd6, Tbxas1, Ccdc33, Psmf1, Marchf2, Commd2, Mpl, Ypel5, Dtx3l, Ikbkb, AMELY, ZNF358, Ap2m1, Mrpl22, Fstl3, Zfp106, Plk1, Gga2, Slc7a2,
Gpr157, Tcerg1, Prelid3a, Itprid1, Prpf8, Hps6, Fbxl4, Tti2, Gpr61, Mtf1, Mrpl45, Slc25a47, Eif5a2, Katnb1, Mrpl51, Cep250, Spock1, Sc5d, Rbks, Svil, Tbc1d10b, Fn3k, Ino80d, Dus1l, Kif26b,
Gal3st4, Mrps18b, Eif2b4, Prrg2, Aurka, Zbp1, Nucb1, C3ORF38, Uck2, Ppp4r1, Kcnab3, Sdsl, Sftpd, Rragb, Stxbp1, Aoc2, Robo2, Rmnd1, Ak3, Spz1, Evpl, Scn1b, Pgbd1, Hjurp, Romo1,
Cckar, Tgm6, Gdf2, Cops9, Areg, Ethe1, Gpr75, Itfg1, Rsrc1, Gpr68, Nlrp10, Guca2a, Tmem139, Bcl7b, Ms4a5, Scnn1g, Pomt1, Pin4, C12ORF42, Csnk1g2, Lpin3, Ttc39b, Tmem202, Smyd2, Gins4,
Mrps25, Gna15, Zcwpw2, Usp20, Letm1, Alkbh2, Csnk2b, Hmox2, Ssbp2, Zfyve19, Poglut1, Nkrf, Npr3, Mon1a, Bfar, Pdk3, Fam98c, Gfi1b, Sox21, Srebf2, Saa1, Rabepk, Exosc4, Herc2, Cimap1d,
Ankrd33, Cbr1, Yju2b, Ubr4, Terb1, Stk35, Dgcr2, Ghsr, Dcps, Traf3ip3, Kcnc4, Tex2, CTRB2, Tra2a, Slc2a3, Mrps12, Sdhd, Ddx59, Anapc1, Dhx38, Trim24, Zkscan6, Tmem143, Ccdc102a, Mgst3,
L2hgdh, Slc25a30, REN, Epm2a, Adcy3, Usp32, Zfp638, Napg, Usp8, Slc9a8, Aoah, Gps2, Uap1, Mypn, Slc35b3, Guca1b, Grem2, Naa10, C10ORF76, Ablim2, Tbc1d19, Slc16a12, Tnfsf12, Ciapin1, Hdhd2,
ZNF383, Tbc1d23, CCL21, Camsap1, Fibin, Ecm1, Magi3, Mme, Kctd18, Abhd16a, Zfp217, C1ORF198, KIAA0196, Pcdha7, Lynx1, Nfs1, Msrb2, Mastl, Hormad2, Gatad2a, Flot2, Slbp, Sirt3, Ei24, Kash5,
Tgfbrap1, Wdr18, Ncaph2, C19ORF45, Lsm4, Ica1, Srp68, Tmem192, Rps6ka6, Ccdc22, Galnt11, Zzef1, Tasp1, Cdc7, Gpatch3, Vdac3, Zzz3, Glis2, Dazap2, Dcbld2, Klc2, Ccdc63, Rgp1, KIAA1045, Mbnl3,
Pcdhb12, Oxsm, Rrp12, Rit1, Rad54l2

Set: Septofimbrial nucleus
